Gene group: 5-hydroxytryptamine (serotonin) gpcrs (5HTR)
Species: Drosophila melanogaster
Database: FlyBase gene groups
Identifier: FBgg0000206
Parent terms: subgroup of Amine receptors (AMR)

Members (5):
5-HT1A, 5-HT1B, 5-HT2A, 5-HT2B, 5-HT7
